head and neck squamous cell carcinoma
Homo sapiens, DISEASES (Jensen lab), experiments channel; confidence from 1 to 5

A head and neck carcinoma that has material basis in squamous cells that line the moist, mucosal surfaces inside the head and neck.

Identifier: DOID:5520
Synonyms: carcinoma of the head and neck; HNSCC; SQUAMOUS CELL CARCINOMA, HEAD AND NECK, SOMATIC; squamous cell carcinoma of the head and neck; squamous cell carcinomas of head and neck; TNFRSF10B-related condition
Parent terms: is a head and neck carcinoma; is a squamous cell carcinoma

Genes annotated directly: confidence 1, TIGA (15):
- PPP1R11 (protein phosphatase 1 regulatory inhibitor subunit 11)
- HLA-DQA2 (major histocompatibility complex, class II, DQ alpha 2)
- RNF39 (ring finger protein 39)
- TRIM31 (tripartite motif containing 31)
- POLR1H (RNA polymerase I subunit H)
- C6orf15 (chromosome 6 open reading frame 15)
- TRIM40 (tripartite motif containing 40)
- CCHCR1 (coiled-coil alpha-helical rod protein 1)
- TRIM10 (tripartite motif containing 10)
- HLA-DQB2 (major histocompatibility complex, class II, DQ beta 2)
- PSORS1C2 (psoriasis susceptibility 1 candidate 2)
- PSORS1C1 (psoriasis susceptibility 1 candidate 1)
- TCF19 (transcription factor 19)
- HLA-DQA1 (major histocompatibility complex, class II, DQ alpha 1)
- POU5F1 (POU class 5 homeobox 1)
